Organism: Gallus gallus
Source: Gene Ontology annotations
Aspect: biological process
Evidence codes: IBA biological aspect of ancestor; IEA electronic annotation

Genes annotated directly (2):
- NECAB1 (N-terminal EF-hand calcium binding protein 1): involved in, IBA
- NECAB3 (N-terminal EF-hand calcium binding protein 3): involved in, IBA; IEA

Further genes annotated to more specific terms (8):
ADAM10, ITM2A, ABCA2, RECK, GDPD5, ITM2B, ITM2C, BACE2

GO term: regulation of amyloid precursor protein biosynthetic process
Any process that modulates the frequency, rate or extent of the chemical reactions and pathways resulting in the formation of amyloid precursor protein (APP), the precursor of amyloid-beta.
Identifier: GO:0042984
Synonyms: regulation of amyloid precursor protein anabolism; regulation of amyloid precursor protein biosynthesis; regulation of amyloid precursor protein formation; regulation of amyloid precursor protein synthesis; regulation of APP biosynthesis; regulation of APP biosynthetic process
Parent terms: is a regulation of glycoprotein biosynthetic process
Regulates: regulates amyloid precursor protein biosynthetic process
Child terms with annotated genes: negative regulation of amyloid precursor protein biosynthetic process (6); positive regulation of amyloid precursor protein biosynthetic process (2)
